H3K4me3_choroid plexus epithelial cell_hg19_1
Homo sapiens, Harmonizome dataset ENCODE Histone Modification Site Profiles

Set type: histone modification site profile
Association: gene-histone modification site profile associations by modification of histone near gene in cell line
Measurement: histone DNA-binding by ChIP-seq

Genes (2162):
CASP7, ATMIN, BCL7A, ARFRP1, BOP1, CDS2, CCDC112, AFF1, ANKH, BAHD1, CACNA1A, AP5S1, APBB2, CCDC28A, ACTR8, CDKN1B, APH1B, CD8A, C19orf53, AFAP1L2, ATF6, BIN1, C5orf15, AP2S1, ARNT,
ATAD1, ADCK2, AMER1, ANKRD27, CCDC90B, API5, TOP6BL, BRD9, AGGF1, CASP8AP2, APOC1, CDV3, SLF1, AGO1, C1orf74, TMEM250, PRXL2C, BCRP3, BAHCC1, BTRC, B3GAT1, C6orf52, ABHD13, BRINP3, ANKRA2,
ACSL1, AMMECR1L, CATSPERT, ANKRD30B, CARINH, TRAPPC14, ALS2CL, CBLL1, ADGRG2, C22orf23, ATP6AP1, BLOC1S2, ADGRG6, B3GAT3, ARMC8, AXDND1, CCDC144CP, ALDH3A2, B3GNT4, BBX, ALS2, C8orf76, ARMC7, ARHGAP12, BRD1,
AGMO, ANGPTL4, CCDC87, ATP5PO, AMOTL1, FAM174C, CD9, ABCA9, CBL, BTBD1, CHCT1, CDH7, ADGRL4, BRWD1, AURKAIP1, ARFIP2, C2orf42, CD81, ARHGDIB, ANAPC7, BNIP1, AP1G1, ARAP3, ARF1, C8orf44-SGK3,
ANXA6, CCNB1IP1, NOCT, TMEM121B, BOLA3-DT, FMC1, ATP11A, CFAP418, ARHGAP4, GRK3, BAK1, ATP5F1D, C5orf34, ATP1A2, C10orf53, ATP10D, ADAM17, CCNG1, ARL2BP, ACTR1B, ADRB2, ABCF2, ABHD8, CCDC38, CDHR1,
CBX7, POPDC1, AMZ2, ATP5F1E, POLR1G, C17orf107, ARHGEF37, APPL2, CAPN15, C3orf38, CDCA4, ARSL, APOA5, CARM1, CCDC89, ADCY3, CDC37, CD46, CENPS-CORT, CACNG8, BBIP1, APOLD1, AEBP2, CDC25B, CENPQ,
ADAMTS17, CAMK2B, CCNF, CCDC110, ARAP2, CCSER2, ANGPT1, ABCC6, AKT2, CD47, APCDD1L, C2orf68, ADRA2B, HIKESHI, ACO2, ASTE1, RIOX1, ADAMTS6, ANKRD13B, ARMCX3, C17orf100, ALX1, ATF2, BZW2, HDHD5-AS1,
ABCB8, ANKAR, ATP8A2, CCNJ, CDIP1, ALKBH1, BCL7B, ABCB6, BTBD8, AXL, ADH1C, SPACA9, BASP1, CDK20, FAM241A, BLOC1S5, CCDC8, C1orf115, ARPC4, C3orf52, ASPM, CALR, BCL6B, AARD, ARSJ,
ARMC5, APOA1, BCAS4, ADAMTS19, C11orf68, ADAMTS3, CDC20, B3GALT2, C1orf159, CDC73, B3GNT1, ALCAM, ARHGEF26-AS1, ARMCX1, C3AR1, ANKMY1, CCDC92, ALG1L1P, ADIPOR2, ARHGEF3, AK9, CDK19, QTGAL, AP1S2, BAG1,
AGFG2, CDKN2B-AS1, BHLHE40, ASB13, ACBD6, C9orf40, BCL2, BCAN, APOD, CDKN3, BMPR1A, BLM, BMP8B, ACOT9, ACTR10, CARD9, B3GALT4, BTG4, ARHGAP21, KCNJ5-AS1, AP1AR, SHLD1, ANKRD34A, CAP1, ATP5ME,
ADGRA2, ATG5, AP1B1, ANKRD12, MIX23, ADCY5, BAG4, ANKRD30BL, COA8, ZFTA, ATXN1L, ANKRD45, ANAPC13, INAVA, CBARP, CCNB1, ARHGEF7, ARHGAP6, C1orf216, ABHD12B, B4GALT6, ADNP2, ARHGAP24, ABHD17C, ACOX3,
CCDC47, AP3M2, BAZ2B, ANP32B, BNIP2, ADAMTS20, ARF4, CAND2, B3GALT6, CCP110, CDC25C, ABHD18, BRIP1, ACAD8, CANX, ATAD2, ART3, AGRN, BANF1, ASH2L, BTBD19, ARL8B, ARPC5, ANAPC15, ARG2,
BCAP31, CDKAL1, ABLIM2, ARL6IP5, ATP1B1, ALDH5A1, ACSL6, ARMCX5, BIRC3, CDPF1, ACAA1, CD82, CD44, ARK2N, ABCA10, C16orf86, CARD8, SMIM29, CD72, LINC03040, CALCOCO2, ANKRD6, ARHGEF9, ASAP2, CCDC146,
BNC1, ARF6, CCDC169, C19orf12, CEMIP, AGTR1, ABR, CAPZA1, BAALC, ADAP1, CACNG4, ALG10, AFF2, CDR2, ANKRD10, DEUP1, ACER2, CBX3, ADAMTS5, ANKRD39, CAPG, ARPC1B, BCL11A, ARMCX5-GPRASP2, CAMTA1,
CENPF, BCO1, BSG, ANKRD28, CCDC186, ADAMTSL1, ARHGDIA, ANKRD26, ASXL1, ANKRD44, BOK, CD274, ADGRV1, AKAP10, CDK12, ANAPC1, ARRB1, CCDC17, IRX2-DT, COQ8A, B4GALT7, CDCP1, ACOT8, CCPG1, ANO2,
ATP8B3, CENPC, ABTB1, ALPL, ACTL10, ADISSP, SNHG28, CCT5, C1QBP, BHLHE22, ANKRD50, BCL6, FSAF1, BRCC3, CAV1, ATM, CASP3, CDKN2B, ARSG, AP3S1, CCDC14, CASS4, CAHM, SPMAP1, AGPS,
C1orf52, BABAM1, AKAP9, ATOH7, ADM, C21orf58, C1QL1, ATP6V1E1, C19orf47, ARL10, CDR2L, CAMK2N1, CCDC18, CDCA5, ARTN, CDK11A, CFAP97D1, CPLANE1, BOK-AS1, C3orf80, ABT1, ATL2, B3GLCT, ZNF22-AS1, CAPZB,
AJUBA, ATG16L2, BCL9L, BACE2, BRMS1, CAB39, B3GAT2, B2M, ACAD11, ACAD9, BBLN, ACTR3C, ADRA2C, ALKBH6, ACTR5, ASRGL1, ANAPC5, ATP6V0D1, AEBP1, C7orf25, CCDC152, CDHR2, LINC02875, ALYREF, CARD11,
SHFL, ATP6V0E2, BCAP29, ANAPC10, ABL1, BCL2L1, ANP32A, CACNA1C, CAST, ARRDC3, AZIN1, APC, CACNA1D, CDK5R2, CAPRIN1, BCAS2, C1orf198, BORCS7-ASMT, ANO5, HAPSTR1, CCDC160, C20orf144, CACHD1, CDH8, KNL1,
BARD1, AP4B1, BSN, BTN1A1, CENPB, APBB1, ARHGEF18, AIFM1, ACYP2, BMAL2, BCLAF1, BLOC1S6, AGPAT3, C11orf87, CAMTA2, ALDH1L2, CA13, CDKN2A, ABHD15, ATP8B1, ACBD7, C2orf76, CALY, AKIRIN1, BCL10,
CAMK1G, ARHGAP10, ARHGAP44, ASXL3, ARL5C, ARL6IP1, CDK2, CASZ1, CAPZA2, CASC15, AEN, CCDC107, ASAH1, C19orf48P, BAZ2A, ABRACL, BIK, ARPC4-TTLL3, ANG, CDCA2, CENPN, ACOT4, BTN3A1, C1orf56, CCDC57,
BTBD3, CA3, ACY1, ABHD11, CABCOCO1, CCNB2, B3GNT9, ACADS, AKR1B1, AHI1, ARHGAP31, C9orf163, NOPCHAP1, CACTIN-AS1, AHCY, CA8, CD63, CATSPERD, QNG1, CEBPG, REX1BD, AKR1E2, C9orf72, CA7, AGA,
CDC20B, MAPDA, POPDC1-AS1, CCT8, ACSS3, CENPU, ADAM9, CDH23, BTN2A3P, ATP5MC2, C17orf75, CADM2, CABLES1, CBX2, CBX4, CDT1, BCO2, CDKL5, ARAF, ANXA4, BTD, AASDH, AUTS2, CACNG6, ADSL,
NAXD, CELF1, C12orf43, ADAM10, ADAMTS15, CCDC170, CAB39L, C11orf52, ALDH6A1, ATF5, BAG3, CDKN2AIP, BDH2, CFAP119, CENPE, CDC26, CDC42BPA, ACRBP, CA5BP1, AFTPH, CFAP276, CFAP298, ANKRD33, SPMIP4, CACNB3,
AFG3L1P, CDC16, ASCL1, CCDC122, CD248, BEGAIN, ABCC6P2, C9orf85, CCDC88A, AHNAK, ATAD3B, APAF1, BANP, ATP1A3, ATP1B3, CDH3, C3orf62, APIP, ATOH1, CD40, BST1, CENPK, CAND1, ARHGDIG, ARHGEF11,
ARMCX2, ATP5F1B, ABCA3, AKAP1, BRWD1-AS1, ABCA17P, ATG14, CCDC167, ARHGAP5, CD14, C12orf56, ADRB1, CCNH, BICD1, ATP5PF, ADCK5, ALDH1A2, CCDC34, ZNG1C, ARID5B, ZNG1A, CCDC50, AMDHD2, AMIGO1, BEST4,
CELF4, AREG, CCNA1, ABCA7, APRT, ANK3, CBS, BATF3, BIVM, BSCL2, CACYBP, CCT6A2P, CCDC9B, ANKRD52, ATP5IF1, CCNA2, CATSPERE, METTL26, AGPAT1, ADORA2B, APBB3, CARNMT1, CDK13, ANO10, BICD2,
ALPK3, AMIGO3, ANGPTL1, C9orf50, ACTG2, C1orf53, CELF6, ALG13, AR, BAZ1B, FAM120A2P, CALCOCO1, CDC23, ANKLE1, ADAM32, ANKRD49, CASK, ATP2A1, ATF7IP2, CENPO, CALR3, BTG2, AQP5, ARSA, ATP2A3,
CARD19, ALOX15B, AP4S1, APLN, CDK16, ARL4D, CCNT2, CCT6B, CACTIN, BOLA1, CENPL, C11orf91, ACTN1, CDRT15P3, ABHD12, AFG3L2, ANXA5, AGTRAP, ATPAF2, CALCRL, C1QL4, BRMS1L, ASB16-AS1, AHCYL1, FNDC11,
COQ8B, ATG4D, ADAMTS8, BRAF, CCDC71L, FAAP24, CCDC3, CDK8, ADAMTSL5, BPTF, C4orf36, AGO4, CDYL2, CCAR1, GPAT3, CACNA1F, BBS2, AKAP11, C7, CARD16, CCDC69, BMPR1B, C8orf33, ARMH1, ATXN2L,
AURKC, ARPC1A, ANAPC2, ANKRD35, BPGM, CDIPT, CCDC43, TMEM266, ACSF3, C6orf141, AACS, ARMH4, ANKRD53, CAMK2N2, CCDC159, ANKRD20A5P, APLF, ADAMTS2, TMEM267, ATP5F1A, ARMC9, CBR4, BAALC-AS2, BUD13, BCKDHB,
AGAP3, CACNA2D3, LINC02872, CELSR3, ALKBH3, BYSL, ADNP, PAK6-AS1, CATSPER2P1, ADAMTS1, BNIP3L, C10orf67, ARMH3, KYAT3, CD200, CSTPP1, ACSS1, DGLUCY, ARMCX6, BMP5, ALG1, APH1A, ALDH4A1, ASGR1, CCDC88C,
CCDC63, BRI3BP, DNAI7, ABCD1, C11orf65, BHLHA15, ARL14EP, ANKRD11, TWNK, B3GALNT1, BMP6, C1orf220, ADAMTS18, ARHGAP22, ADGB, STMP1, ANTXR2, ATG7, LINC02897, ARHGAP18, CADM4, AXIN1, CCT6A, ADAR, AMN1,
DEPP1, C1orf35, PRMT2IP, CC2D2A, ATP6V1C1, BEX2, CAMK4, CA11, CCDC78, CCR10, CFAP161, ARHGEF16, ADAM23, BCL2A1, BCL2L11, ANKHD1, CD34, C2CD4D, CCDC24, ACP3, CALB2, C2orf15, AGTPBP1, LINC02908, ACTN4,
ACTN2, ABCA1, ALOX5, CDC42EP3, ATP11B, CAPN1, ANKDD1A, ACTR3B, CD2BP2, ARIH1, ARHGAP42, BTN2A1, ABCA5, AVPI1, ARHGAP11B, CCDC124, BUB1B, BRIX1, C3orf70, AK4, CCDC80, APMAP, GOLM2, WASHC3, BANK1,
DMAC2L, DNAAF9, CCNC, ANK2, ANTXR1, CALM2, BRI3, ATG4A, AADAT, ACTB, C17orf58, C1QTNF1, BLOC1S4, APOO, CCDC106, ALG8, ABTB2, ARFGEF3, CCT3, CFAP210, CAPN7, ARHGEF10L, ADCY9, CCDC174, ADORA2A-AS1,
ARL16, APPBP2, AP3S2, BRCA1, CD164, BECN1, ABHD2, CCDC142, ABHD14A, ADIPOR1, BCAM, LINC03124, CD276, PGGHG, B3GNT8, C1orf174, BEND3, ATP6V0E1, ATG3, ARID3C, BHMT2, BBS1, CD1D, TRMO, ATXN3,
ANXA2R, BCAR3, BDNF, ACVR1C, CA12, C11orf24, ADGRE2, CDKN1C, CELSR1, FIMP1, TCIM, ALDOC, ALAS1, ATP7B, APOM, AHR, ARID3A, ALDH3B1, BCL2L2-PABPN1, ASS1, ACAP3, ASB8, ABCC4, ATG13, BEX1,
ANKRD18DP, CDKL2, BRSK1, CCT6A3P, ACIN1, ATP9B, C5orf52, S1PR3, A2M, ADI1, BLOC1S1-RDH5, APOOL, CD160, CCDC138, CCDC32, C10orf88, ACTMAP, BFSP1, BAP1, BRCA2, AMER2, RPP38-DT, BRD8, BAIAP2, CCDC74B,
BPHL, ABCA11P, AHNAK2, ARHGAP5-AS1, INTS13, CCDC83, ANO3, BHLHA9, CDC42SE2, C5orf63, CCDC144BP, ALK, CCDC150, UQCC6, ATP8B5P, CFAP90, BMPER, B3GNT2, CFAP410, ECRG4, ARHGEF26, CAPN10, ACSL3, BEND5, DRC2,
C22orf39, ASAP1, ALG14, BCL2L2, BRD7, ARID5A, ADAT1, BATF2, CDC42, BKGD, AK1, C3orf18, ARID4B, CCNL1, BORCS7, ARRDC1-AS1, CABIN1, B3GNT5, ARPC2, AREL1, RTL10, ARSD, C1QTNF7, CAPNS1, ALG2,
AMPD3, BRSK2, BROX, ACD, CACNB2, CACNA1H, CCDC62, ARC, AKAP12, ANPEP, GRK2, ANKS1B, ATP5MF-PTCD1, ARL13B, CCDC85B, CECR7, C2orf69, ATP5MF, APEX1, CDK9, TLE5, ADAMTS16, SNHG32, BTN3A2, B4GALT3,
ADD3, C14orf93, ANKHD1-EIF4EBP3, CASP9, AHCYL2, CHLSN, EMSY, ATXN2, ALDOA, BET1, B4GALT1, ACVR2A, ABCA8, ACAT1, APPL1, ASCC2, CBX3P2, CCDC9, CCNYL1, ARMC3, AXIN2, ATL3, BCDIN3D, ATP6V0C, BMERB1,
CCNT1, ASIC1, AKT1S1, CEBPZ, C1RL, ACTR6, ANKRD9, CCNE1, BLVRB, ATP6V0B, ARF3, ACACA, BBS9, CCND2, CASD1, ARHGAP29, ASB3, ACP5, C16orf46, ARPIN, AQP11, ACP6, CCM2, CFAP65, CA14,
ARSB, ATP6V0A1, BORA, ABCC5, CDKL3, CDH6, CCNK, BCS1L, C2CD2, AGAP1, NAXE, CDAN1, CD320, CENPI, C18orf54, BEAN1, EPOP, ANK1, ATP6V1G2, BCOR, ADPRM, CDON, CCBE1, ASCC3, PALM2AKAP2,
ABHD6, CDC45, ALKBH5, ADAT2, PGCKA1, ARID1B, ACTR3, ACHE, CA5B, AP1S3, BCL2L10, ANP32E, C1orf21, BCAT2, ALDH1B1, CCZ1B, CDK2AP1, CBLN3, ARID1A, CDC42EP2, CCDC68, SVBP, BRAP, ANKRD13C, CDH9,
MTNAP1, CDKL1, CAPN2, AASDHPPT, ARHGEF40, AGL, AP1S1, CDC42BPB, ARL2-SNX15, ODR4, ADH5, ATN1, ANKS1A, TEDC1, CDIN1, RTRAF, AVEN, HOATZ, ANKZF1, ATP5MC3, CCDC40, AVL9, C1QTNF4, CCDC136, BBC3,
BCAR1, AIMP1, C8orf44, ALX4, ALG11, BOD1L1, ANKRD34B, AK7, DEMA1, AAGAB, ATG2B, ARID4A, CCDC15, GATD3, BCL3, ADPGK, CYBC1, ACTN3, CDK5R1, C11ORF48, CANT1, ALOX12, CDCA8, CAMK2D, C2CD2L,
ALG10B, BAIAP2L1, ABI3, CACNB1, CCNJL, B4GALNT2, C8orf34, CCRL2, ATF1, ATRNL1, CDKN2D, ARHGEF2, CCDC134, CCNI2, AKIP1, ALG9, CD38, ABHD1, B4GALT5, AGO2, BRINP1, LTAP1, CD55, ABHD10, BUB1,
BMP1, BCCIP, ADA, CCDC157, AIF1L, CASP12, AVPR1B, ARHGEF28, ATG16L1, CDA, ALKBH7, AGO3, ANKRD29, ABCB9, AK3, ADAMTSL4, ACADL, CDC37L1, IHO1, CCDC81, ALOXE3, ANKRD16, CBLB, RBIS, MACIR,
ARID2, ADAM11, APOL6, ADCY6, AIFM2, ARF5, CFAP206, ACOT13, CABP1, C22orf15, CDKN2C, B9D2, AP3D1, ASB9, ADRM1, BTBD10, CCDC66, RUSF1, CEBPD, LINC02693, ARRDC1, AP2B1, ANGPTL2, AMD1, CENPH,
ACTR1A, BTN3A3, CCZ1, ADHFE1, ATXN7L3B, AMPD2, CAPN5, AKIRIN2, CDK17, ALDH18A1, ABCB1, CFAP300, B4GALT4, C1RL-AS1, ACADSB, ARV1, CACNA1B, CCNG2, AGBL4, YJU2B, AMOTL2, CEBPA, ANXA2, APOBEC3D, CCDC102B,
MTRFR, ADM5, CCDC25, CCDC77, CCND3, IFTAP, CACNA2D1, ACP1, CD74, C8orf48, ACP2, CDC42EP1, ARHGAP19-SLIT1, ACO1, CBY1, ARL6IP4, AP3B1, AP3B2, RIMOC1, ACSL4, ODAD3, CAPRIN2, ARNT2, ACSF2, APOBEC3F,
ILRUN, CENPP, ABCC1, CDCA7, APBA1, EPCIP-AS1, ALDH7A1, ARID3B, ADAM19, CCDC126, ARRDC4, ANO6, RNF32-DT, BTG1, AAR2, CDK15, ADCY1, BCKDHA, DNAAF19, AFAP1, AASS, BBS10, CAMK1D, FBXW10B, CAMSAP1,
INTS15, CDC14B, SPOUT1, BBS7, BICC1, CAP2, ANKIB1, ASPSCR1, ATF7IP, ASPHD1, CAV2, CDADC1, ATR, ACVR1B, C6orf118, BTG3, CEP15, CBLN2, CCDC82, ADK, ATP5F1C, ZNG1E, ABCB7, AGPAT2, AP4E1,
CBLN1, CCSER1, C11orf58, CLMB, APTX, FERRY3, CAPS2, C19orf73, BIRC5, ASPH, CENPM, AMN, ADAT3, BAX, CCDC102A, BICDL1, AURKB, ASB1, ATP5PB, BOC, ACBD5, APP, ADAMTS7, C5orf24, CCNO,
ANKRD24, ADAMTS12, APOBEC3G, AMACR, SAMTOR, CACFD1, AIP, AARS2, ANKRD46, ANKRD37, BET1L, CPAP, ANKS6, C14orf132, CCNI, AIG1, CBX5, BEND6, ATP9A, CD59, BACC1, BORCS6, NDUFAF8, CDC5L, CDC42EP5,
BRAT1, AIRIM, ATG12, CDK5RAP3, APLP1, ASB5, MICOS13, ABCC10, ANXA7, BCL2L13, MRNIP, BRK1, ATOX1, AHDC1, AURKA, CAD, AMT, ANKRD54, AMDHD1, ASH1L, CENPS, BTN2A2, CECR2, C4orf46, AIDA,
CCDC85C, ATIC, ATP2A2, ABHD4, BPNT1, WDCP, BDP1, ADH1B, CCDC59, CD2AP, ALKBH4, C5orf22, AKR1B15, CDK18, AOX1, CD302, ABCB4, ADCY8, CCDC22, AKR1A1, GPRASP3, C8orf58, ATP1A1, CACNB4, ACTA2,
CAMKV, ADGRA3, BRPF1, CACNG2, ARHGEF39, C12orf60, ARFGEF1, AMPH, CD109, ABHD14A-ACY1, ATOH8, ABHD17B, C8orf82, ATF7, ANKRD1, BRD3, BLOC1S5-TXNDC5, ADAM15, ABCD3, AKT3, AAMP, MAIP1, ABHD5, ANKRD33B, ACVR1,
ABCG4, PCOTH, B4GALT2, ACYP1, AMIGO2, BRPF3, BCL7C, ARFGAP1, BTF3L4, CACUL1, ABCA2, CATSPERG, ADGRE5, ARMC10, BMP2K, CAMK1, PAXX, AKR7A3, AARS1, TMEM132E-DT, AKTIP, ANKEF1, VPS50, ALKBH2, ANXA3,
CCNL2, CAMK2G, CCDC169-SOHLH2, CDH24, CDH11, ARHGAP26, ABCC13, ADAMTS14, CC2D1B, ASTN2, B9D1, ASB6, AGBL2, CDK11B, YWHAH-AS1, BMPR2, BOD1, ACE, AK8, C2CD4A, MIR1915HG, CCDC6, C8G, AGPAT4, ACSM3,
BLCAP, VPS35L, B3GALT5-AS1, CZIB, ANXA11, CDS1, LINC03042, C7orf57, ABL2, C15orf61, CDO1, ATXN7L3, ADPRH, ATXN1, STUM, AP3M1, CALD1, AS3MT, CCDC42, PEAK3, SLIRP-OT1, ATF3, CCS, CDK5, ATL1,
AHSP, BUB3, ADCY4, BID, CD151, BCL11B, CCNE2, ADORA1, ACCS, AUH, ABCF3, ARSK, ARMCX4, CASP6, C1QL3, ACOT7, CDKL4, BARHL2, ABCE1, ANKRD36BP2, ADAMTS9, CAMLG, CDKN2A-AS1, AIMP2, BLVRA,
CADM1, BIRC6, ARL9, CFAP184, C20orf96, ALDH2, C11orf96, CASP10, ARFGEF2, ATP7A, ATAD2B, ABCD2, ACVR2B, CBR1, RMP64, CCDC137, ACAA2, TEDC2, LINC01621, BSND, B4GALNT3, ADM2, CCDC97, VSIR, ADPRS,
ADAMTS4, ARHGEF10, CCDC127, CAGE1, CCDC28B, CAMKK2, ASNSD1, ADGRD2, JHY, CIMIP2C, BST2, ANO4, ANAPC4, BAMBI, CFAP95, ATP6AP2, ATF6B, RAB5IF, ATP10A, RMC1, CCDC181, ATG10, BBS12, ALPK1, ABCA6,
ATP5MC1, ABI1, CACNA1S, CCNDBP1, APBA3, ARRDC2, CDK1, CCT4, ANKRD63, CCDC51, ANKRD13D, CDK5RAP2, ODAD1, CD24, CASKIN1, AAK1, LIAT1, ALG12, MYG1, CDK7, BIN3, AP1G2, ANKRD36B, CALHM2, CLBA1,
C1QTNF2, BTBD7, C10orf95, ARHGAP23, AAAS, CASC2, ARPP19, CAMSAP2, ANO8, TRIR, ADGRB2, CCDC74A, ATP1B2, ADRA1B, AZIN2, C14orf39, AFF4, APOC1P1, C6orf89, B4GALNT1, CABLES2, BCAT1, BTF3, C1R, ADRA1D,
TSLIG2, ARRB2, ADAM33, CCDC12, CC2D1A, CCDC39, ANLN, CCDC178, ATP2B4, BTBD2, CASP8, MEIOC, ARCN1, ATXN7L1, BTBD6, ALG5, BMP2, CDK10, ATP6V1H, CCDC121, XTBD1, ATP5MJ, CEMP1, AATF, C12orf57,
CDK2AP2, NICOL1, VMA22, ARL3, BACH2, DIPK2A, CCDC180, ABCG2, CD58, ADD1, ARVCF, APEX2, ABHD14B, BLOC1S1, CACNA1G, CD83, ARHGAP19, BABAM2, ARFGAP3, AHSA1, AP2M1, CARS1, KYAT1, CDC42SE1, CCDC13,
ARMC1, APOL2, ANKFY1, LINC02913, ATP6V1F, BCKDK, AKAP7, ARHGEF25, ANAPC16, SELENOH, ARHGEF1, ACTR2, AGBL3, ARHGAP40, CDH4, CCDC85A, DNAAF8, CC2D2B, ASAP3, ATRX, BEND4, ACADM, ATP6V1A, ACTL6A, AGBL5,
BAD, ATP6V1B2, ACOT2, CDC25A, ADAM12, APOBEC3C, ACBD3, AGFG1, AGAP11, BLOC1S3, BAG5, ATE1, FAAP100, BDKRB2, ANKRD13A, ATRIP, ANKRD18A, ATF4, AK5, ABHD17A, BCHE, INSYN1, ARL4C, BTAF1, ATP8B2,
ACAD10, ADAMTSL3, ARIH2, CCDC171, CAT, TIMM29, ANKRD36, BRWD3, ARL4A, LY6S-AS1, ARSI, C2CD4B, C1QTNF6, CEBPB, ASPHD2, AKR7A2, CENATAC, ASNS, AHSA2P, C11orf71, BRF2, ARPC3, ANGPT2, CDC34, C2CD5,
ART5, ADO, ARPIN-AP3S2, BOLA3, ASL, AMZ2P1, B4GALNT4, PHAF1, C4orf33, ACOX1, CABYR, ATG4C, ACTRT3, ARL5B, B3GALNT2, CFAP263, ATP13A2, CARD10, ANKRD40, CCDC117, ATXN7, MISO1, CCT2, ABI3BP, CDH18,
ATG9A, ATP6V0A2, ACOX2, CCAR2, NCBP3, A4GALT, ABCC6P1, ANKRD17, ARHGAP1, ARFIP1, CCSAP, CCDC7, BSPRY, DORIP1, ARL5A, CBR3, MTRES1, CCDC61, C18orf32, HDIP1, ATP6V0CP3, ATPAF1, ACOT12, CDCA7L, SPRING1,
DMAC2, A1BG-AS1, ARL6, ATAD3A, BUD31, AGK, CA2, CENPA, ATP6V1G1, C1orf54, ANKRD31, AKR1C1, ATXN10, ARAP1, ADSS1, AFAP1-AS1, BOLL, ARL2, CCDC86, ACVRL1, BEX4, CASP2, ARPC5L, CCDC184, ABCC3,
AKAP13, ATG4B, CALB1, ARHGAP33, AK2, BGN, CFAP68, C1D, CD99L2, CDNF, BAIAP3, ASXL2, ALMS1, CDC7, TMEM268, PEX39, ADSS2, ABI2, ATP5MG, CDK6, ACKR3, CFAP20DC, CELSR2, ALDH1A3, ANOS1,
ANKRD42, FAM241B, AGMAT, CDC14A, ANKRD65, CRYBG1, ACADVL, AZI2, ALDH16A1, ARMC6, CARF, ASB16, AHCTF1, CDC40, ANKRD18B, BAG2, CDC42EP4, BMP3, AP4M1, C15orf40, ALKBH8, CDC42BPG, ARHGAP17, AKR7L, BTC,
CBX8, ATG2A, ODAD2, APOL1, CDH2, ACER3, AKAP5, ADGRL2, GON7, AQR, ASAH2B, SPINDOC, CDK5RAP1, C1GALT1C1, ACSS2, NKAPD1, CCDC163, AFAP1L1, CFAP77, AP1M1, C14orf119, ANGPTL5, ARL8A, ATRN, AAMDC,
ACAT2, ANKRD20A11P, ATRAID, ALDH1L1, AKT1, ADCK1, CIMIP5, ADAP2, AMOT, C19orf44, C18ORF21, AP5M1, ADARB1, BLMH, C9orf78, ALG3, ALAD, APEH, AUP1, C21orf91, BCAS3, BCL9, C3orf36, AKAP8, ATXN7L2,
CBX6, BLZF1, BMS1, ANGEL1, BRME1, AARSD1, CIMIP6, C1orf50, DCPH1, ANKLE2, ACLY, C6orf120, BBS5, ADGRF3, ADGRL1, CDC6, CCL2, PIERCE1, C6orf62, BMP8A, ARMC2, BDNF-AS, MOSMO, C6orf132, CASKIN2,
APOE, AP5Z1, BSN-DT, ATAD5, CARS2, C9orf43, ARL15, CAMKK1, ANXA1, HROB, CALM3, AP2A2, ADAM22, BZW1, ATP6V1C2, BMI1, AJM1, AQP3, AOPEP, YJU2, ADAMTS9-AS2, FIRRM, ABHD3, GPAT4, BMAL1,
CBFA2T2, BSDC1, SGF29, DOCK8-AS1, CAMKMT, CDCA3, BNIP3, BAZ1A, CDC27, BIRC2, CCDC71, ACAP2, C12orf75, BACE1, ADGRB3, AP2A1, ZNG1B, CBX1, ATP13A1, BRF1, C1GALT1, ATG101, ARIH2OS, ARHGAP20, BMF,
CDK4, BNC2, CENPT, ERG28, RLIG1, KICS2, ARFGAP2, AIFM3, CAAP1, CDH13, ASF1B, ABAT, CYREN, ASCC1, CFAP299, ACBD4, ATP1A1-AS1, BCL2L12, CCND1, ATP5PD, CCT7, ARHGEF17, C1S, MCUB, CCL20,
ARGLU1, ARHGEF12, AGRP, ADRA2A, BMP4, ADAMTS10, ALDH9A1, CADPS2, AKAP8L, C2CD3, BTBD9, BBOF1, BFAR, CCDC93, ABTB3, ARHGAP11A, BBS4, ACTG1, C1orf122, CALM1, CDH12, BHLHE41, ANAPC11, ANKS3, HPF1,
CALU, C19orf25, AGPAT5, ARL6IP6, APLP2, ASF1A, C22orf46P, ASB7, COXFA4L3, CCDC175, CASP4, AFMID, CCDC148, ATP8A1, ANKK1, GET3, C16orf95, ATP6V1D, ABCB10, CBFB, ABLIM3, CARD6, CARHSP1, ALG6, APCDD1,
CDC123, CENPBD1P, ABCD4, BMS1P4, AUNIP, ANGEL2, ANKMY2, ARL1, BCR, AMFR, AANAT, CASC3
